nucleobase transmembrane transporter activity
Schizosaccharomyces pombe, Gene Ontology annotations

Enables the transfer of a nucleobase, any nitrogenous base that is a constituent of a nucleoside, nucleotide, or nucleic acidfrom one side of a membrane to the other.

Identifier: GO:0015205
Parent terms: is a transmembrane transporter activity
Child terms with annotated genes: purine nucleobase transmembrane transporter activity (2); pyrimidine nucleobase transmembrane transporter activity (2); nucleobase:monoatomic cation symporter activity (2)
Aspect: molecular function
Evidence codes: IEA electronic annotation

Genes annotated directly (2):
- SPOM_SPAC1399.01C (transporter): enables, IEA
- SPOM_SPBC887.17 (transmembrane transporter): enables, IEA

Further genes annotated to more specific terms (2):
fur4 SPOM_SPAC29B12.14C
